Organism: Candida tropicalis MYA-3404
Source: Gene Ontology annotations
Aspect: biological process
Evidence codes: IEA electronic annotation

Genes annotated directly (2):
- CTRG_02226 (peroxiredoxin): acts upstream of or within, IEA
- CAT1 (catalase A): acts upstream of or within, IEA

GO term: hydrogen peroxide catabolic process
The chemical reactions and pathways resulting in the breakdown of hydrogen peroxide (H2O2).
Identifier: GO:0042744
Synonyms: H2O2 catabolic process; hydrogen peroxide breakdown; hydrogen peroxide catabolism; hydrogen peroxide degradation
Parent terms: is a catabolic process; is a hydrogen peroxide metabolic process
